Organism: Bos taurus
Source: Gene Ontology annotations
Aspect: biological process
Evidence codes: IBA biological aspect of ancestor; IEA electronic annotation; ISS sequence or structural similarity

Genes annotated directly (1):
- PLN (phospholamban): involved in, ISS; IBA; IEA

GO term: negative regulation of calcium ion import into sarcoplasmic reticulum
Any process that stops, prevents or reduces the frequency, rate or extent of calcium ion import into sarcoplasmic reticulum.
Identifier: GO:1902081
Synonyms: down regulation of calcium ion import into sarcoplasmic reticulum; down-regulation of calcium ion import into sarcoplasmic reticulum; downregulation of calcium ion import into sarcoplasmic reticulum
Parent terms: is a negative regulation of intracellular transport; is a negative regulation of calcium ion transport; is a regulation of calcium ion import into sarcoplasmic reticulum
Regulates: negatively regulates calcium ion import into sarcoplasmic reticulum
